Phenotype: mutation frequency: decreased (3-(ethoxycarbonyl)psoralen)
Species: Saccharomyces cerevisiae S288C
Database: Saccharomyces Genome Database phenotype annotations
Parent terms: is a mutation frequency: decreased

Genes whose perturbation gives this phenotype (3):
- PSO2 (DNA cross-link repair protein PSO2): unspecified, classical genetics, UV irradiation PMID:7021318
- REV3 (DNA-directed DNA polymerase): unspecified, classical genetics, UV irradiation PMID:7021318
- RNR4 (ribonucleotide-diphosphate reductase subunit RNR4): unspecified, classical genetics, UV irradiation PMID:7021318
